Organism: Mus musculus
Source: miEAA, miRPathDB GO Biological process mature

microRNAs (8):
- mmu-miR-615-5p
- mmu-miR-135a-5p
- mmu-miR-211-5p
- mmu-miR-378b
- mmu-miR-135b-5p
- mmu-miR-1a-3p
- mmu-miR-1b-3p
- mmu-miR-206-3p

microRNA set: cellular localization
